# GNAZ

Organism: Homo sapiens
Source: miEAA, NPInter mature

microRNAs (16):
hsa-miR-1197 hsa-miR-1252-5p hsa-miR-1288-3p hsa-miR-141-3p hsa-miR-198 hsa-miR-200a-3p hsa-miR-30b-3p hsa-miR-3151-5p hsa-miR-3188 hsa-miR-4282 hsa-miR-509-3-5p hsa-miR-509-3p hsa-miR-510-5p hsa-miR-513a-3p hsa-miR-520g-3p hsa-miR-520h
